Ganglioside GT2 (d18:0/23:0)
Homo sapiens, Harmonizome dataset HMDB Metabolites of Enzymes

Link: http://www.hmdb.ca/metabolites/HMDB12031
Set type: metabolite
Association: protein-metabolite associations by manual literature curation
Measurement: association by literature curation

Genes (39):
- B3GALT5 (beta-1,3-galactosyltransferase 5)
- B3GNT5 (UDP-GlcNAc:betaGal beta-1,3-N-acetylglucosaminyltransferase 5)
- CD1A (CD1a molecule)
- CD1B (CD1b molecule)
- CD1C (CD1c molecule)
- CD1D (CD1d molecule)
- CD1E (CD1e molecule)
- CPTP (ceramide-1-phosphate transfer protein)
- GBA2 (glucosylceramidase beta 2)
- GBGT1 (globoside alpha-1,3-N-acetylgalactosaminyltransferase 1 (FORS blood group))
- GLTP (glycolipid transfer protein)
- GLTPD2 (glycolipid transfer protein domain containing 2)
- GM2A (ganglioside GM2 activator)
- GPAA1 (glycosylphosphatidylinositol anchor attachment 1)
- LBP (lipopolysaccharide binding protein)
- NPC2 (NPC intracellular cholesterol transporter 2)
- PIGA (phosphatidylinositol glycan anchor biosynthesis class A)
- PIGB (phosphatidylinositol glycan anchor biosynthesis class B)
- PIGC (phosphatidylinositol glycan anchor biosynthesis class C)
- PIGF (phosphatidylinositol glycan anchor biosynthesis class F)
- PIGG (phosphatidylinositol glycan anchor biosynthesis class G (EMM blood group))
- PIGH (phosphatidylinositol glycan anchor biosynthesis class H)
- PIGK (phosphatidylinositol glycan anchor biosynthesis class K)
- PIGL (phosphatidylinositol glycan anchor biosynthesis class L)
- PIGM (phosphatidylinositol glycan anchor biosynthesis class M)
- PIGN (phosphatidylinositol glycan anchor biosynthesis class N)
- PIGO (phosphatidylinositol glycan anchor biosynthesis class O)
- PIGP (phosphatidylinositol glycan anchor biosynthesis class P)
- PIGQ (phosphatidylinositol glycan anchor biosynthesis class Q)
- PIGS (phosphatidylinositol glycan anchor biosynthesis class S)
- PIGT (phosphatidylinositol glycan anchor biosynthesis class T)
- PIGU (phosphatidylinositol glycan anchor biosynthesis class U)
- PIGV (phosphatidylinositol glycan anchor biosynthesis class V)
- PIGW (phosphatidylinositol glycan anchor biosynthesis class W)
- PIGX (phosphatidylinositol glycan anchor biosynthesis class X)
- PIGY (phosphatidylinositol glycan anchor biosynthesis class Y)
- PIGZ (phosphatidylinositol glycan anchor biosynthesis class Z (Gwada blood group))
- PLEKHA8 (pleckstrin homology domain containing A8)
- PLEKHA8P1 (pleckstrin homology domain containing A8 pseudogene 1)
